GO term: microtubule plus-end
Species: Canis lupus familiaris
Database: Gene Ontology annotations
Description: The growing (plus) end of a microtubule. In vitro, microtubules polymerize more quickly at the plus end than at the minus end. In vivo, microtubule growth occurs only at the plus end, and the plus end switches between periods of growth and shortening, a behavior known as dynamic instability.
Identifier: GO:0035371
Synonyms: growing microtubule plus end; microtubule plus end
Parent terms: is a microtubule end
Aspect: cellular component
Evidence codes: IBA biological aspect of ancestor; IEA electronic annotation

Genes annotated directly (4):
- CKAP5 (cytoskeleton associated protein 5): colocalizes with, IBA; IEA
- CLIP1 (CAP-Gly domain containing linker protein 1): colocalizes with, IEA | is active in, IBA | located in, IEA
- GAS2L1 (growth arrest specific 2 like 1): colocalizes with, IBA | located in, IEA
- GAS2L2 (growth arrest specific 2 like 2): colocalizes with, IBA; IEA | located in, IEA

Genes annotated directly: located in, IEA (9):
- KIF2C (kinesin family member 2C)
- SLAIN2 (SLAIN motif family member 2)
- NCKAP5 (NCK associated protein 5)
- SLAIN1 (SLAIN motif family member 1)
- DCTN1 (dynactin subunit 1)
- KIF18B (kinesin family member 18B)
- TBCB (tubulin folding cofactor B)
- NUMA1 (nuclear mitotic apparatus protein 1)
- SPAG5 (sperm associated antigen 5)

Genes annotated directly: is active in, IBA (7):
- LOC100682736 (microtubule-associated protein RP/EB family member 1-like)
- MAPRE1 (microtubule associated protein RP/EB family member 1)
- A0A8I3MHE3
- LOC102152698 (microtubule-associated protein RP/EB family member 1-like)
- A0A8I3MRE1
- A0A8I3NPG2
- A0A8I3P3I5

Genes annotated directly: is active in, IBA | located in, IEA (6):
- CDK5RAP2 (CDK5 regulatory subunit associated protein 2)
- NCKAP5L (NCK associated protein 5 like)
- CLIP2 (CAP-Gly domain containing linker protein 2)
- MAPRE3 (microtubule associated protein RP/EB family member 3)
- CLIP4 (CAP-Gly domain containing linker protein family member 4)
- CLIP3 (CAP-Gly domain containing linker protein 3)
